Organism: Homo sapiens
Source: DIANA-TarBase v9

Targets supported by HITS-CLIP (216):
ACSL3 ADIPOR1 AEBP1 AFF1 AGBL5 AGO2 AIG1 AKAP9 ANKRD46 AP1B1 APBA1 ARHGAP5 ARID5B ARMCX5-GPRASP2 ASAH1 ATP6V1B2 AUTS2 B3GALT1 BACH2 BAZ1A BCL9 BIVM BMPR1B CARMIL3 CASD1
CBX5 CCAR1 CCNY CCNYL1 CCP110 CCSER2 CDH10 CDKL2 CHD6 CHMP5 CKAP5 CNOT6L CSRNP3 CTNNA1 CTNNA2 CTTNBP2 CUL1 DACT1 DLG2 DOCK9 DPYSL5 DSTYK DYNLT1 EIF1AX ELAPOR1
ELP1 ELP2 EML1 ENC1 ENSG00000254553 ENSG00000269693 ENSG00000282034 EP300 EPC1 ERC1 EZR FHL1 FMNL2 GATAD1 GLRB GMCL1 GNAO1 GNPAT GOLM2 GPR63 GPR85 GPRASP3 GRSF1 GSPT2 GTF2A1
H4C13 H4C3 HECTD1 HECTD4 HIPK2 HIVEP1 HNRNPA2B1 HOMER1 ID4 IREB2 IRF2BPL JADE1 JKAMP JUP KBTBD6 KDM5B KIF1B KIF26A KIF26B KIZ KLHL7 LDB1 LDLR LMO2 LNPEP
LRP12 LRP1B LRRC7 LSM14A MAML1 MAP1B MAP1LC3A MAP2 MAPK14 MAPK6 MARK3 MBNL1 MED13L MEF2C MEX3B MORF4L1 MTA3 MTCL2 MTURN MYB NAA30 NAP1L3 NFE2L2 NLK NMT2
NPAT NR2C2 NRAS NTM NTMT1 NUP133 OGA OLFM1 PAF1 PAFAH1B1 PCDH7 PCDH9 PCMTD2 PDS5B PHACTR4 PHF10 PLPPR4 PNMA1 PON2 PPP1CB PPP1R9A PRR14L PSD3 PUM2 PWWP3A
QKI QSER1 RAB10 RAB5B RAD17 RAD54L2 RASL11B RAVER2 RB1CC1 RBBP7 RBFOX2 RELN REV3L RGL1 RHBDD1 SELENOT SEMA7A SERINC1 SESN3 SET SGIP1 SH3BP5 SKIL SLA SMC3
SNRPN SORBS2 SORT1 SOX11 SOX9 SPOCK1 SPRED1 SRCAP ST7 STAT3 SYF2 TCEAL4 TEX10 THBS1 TIMP2 TLE4 TLK1 TMEM167A TNFRSF21 TTBK2 TTN TXNL4A UHMK1 USP33 WDR47
WWTR1 YOD1 ZBTB14 ZBTB18 ZBTB8B ZFHX4 ZNF207 ZNF281 ZNF292 ZNF383 ZNF569 ZNF649 ZNF654 ZNF664 ZNF799 ZNRF3

microRNA: hsa-miR-1284
